Gene set: MP_INCREASED_PULMONARY_ARTERY_PRESSURE
Species: Mus musculus
Database: MSigDB 2026.2.Mm, Mammalian Phenotype Ontology
Description: increased pulmonary pressure compared to controls
Exact source: MP:0004012

Members (15):
Bmpr2, Cavin1, Vip, Nos3, Ace2, Erg, Cav1, Adora2a, Vhl, Aplnr, Lmna, Ada, S100a1, Nppa, Atp13a3
